Organism: Homo sapiens
Source: ChEA3 tissue library, skin
Content: genes co-expressed with the factor in samples of this tissue

Co-expressed genes (300):
RP11-578F21.10, ATP6V0CP3, CROCCP5, CCT4P2, SOWAHD, KISS1, MARK2P9, SDF4, PEA15, NHERF2, CD248, SDHCP2, AC055876.1, FKBP10, RP11-160N1.11, IGFBP6, LY6E, CCDC106, MRC2, DMPK, EVA1B, CH17-248H7.3, ARHGEF25, CLEC11A, AKT1S1,
FBLN1, CNTNAP1, CYB5R3, FLOT1, RIPOR1, ADAM33, CHPF2, CDIPT, PIP5K1C, EFEMP2, SLC39A7, EMILIN1, IGFBP4, CPEB1, MYDGF, TEX36, GABARAPL1, NCSTN, PKN1, RAB3IL1, MXRA8, SRPRA, CD81, FBLN5, G6PD,
SPACA4, RP11-505K9.3, NFATC4, RTL8C, SYDE1, THY1, RP11-107C10.1, TMEM240, GRINA, AC073135.2, SLC38A10, ENG, PFN1P6, NOMO3, NID1, RP11-537E18.1, SYPL2, MED15P5, MRGPRF, A4GNT, NUMBL, TMEM115, MGAT1, PSKH1, SELENOM,
SLC17A5, TWIST2, GJD3, CCND3P1, LAMB2, NUCB1, CALY, RP11-434C1.4, WFS1, VASN, AC254952.1, P3H3, ATP6AP1, NCDN, KAZALD1, TMEM176A, MAST2, LTBP3, TAOK2, RAB11FIP5, MASP1, MAN2B2, CEMIP, RNF40, QSOX1,
ZER1, PCOLCE, SMPD1, ANXA6, CCDC102A, CLPTM1, MCOLN1, CALM3, PLOD1, COL1A2, SQSTM1, TRIOBP, CAPZB, SCARF2, SCYL1, FOXN3P1, CERCAM, PLBD2, MAGED1, COPA, OAF, CTSA, CLTA, PRKCSH, CD151,
MYL9, ITGA5, TSPAN4, APBB1, LIMK1, GPR137, CSF1, GBA1, VENTXP2, SHISA4, PCDHGB5, AP2M1, OAZ1, TEX261, COL6A1, ADRA1B, NME4, RRBP1, XKR8, RUSC2, SLC4A2, CD99L2, LRP1, RAB5C, TFE3,
GPSM1, ADCY6, AMPD2, NOMO2, FAM234A, ANPEP, COL12A1, MBOAT7, COL1A1, ZCCHC24, ACP2, KIF7, FAM50A, PLOD3, ATP8B2, EMP3, KIRREL1, MLLT1, CD276, CPZ, SEC61A1, SUPT6H, EMC10, C1R, OS9,
PI4KB, C11orf24, ZNRF2P1, SEMA3B, NMT1, MAF1, RP11-73M18.2, PRKACA, PPP6R1, PLD3, PRAF2, TMED9, AMIGO1, GLIS2, PPP1R9B, FUCA2, INPPL1, SSBP4, KANK2, TBKBP1, POFUT2, CHPF, AP2A1, SCAF1, IP6K1,
CDC37, HOXA11, FXYD5, ADORA1, TRIM8, ANKRD52, MBTPS1, LRRC24, SVEP1, ADGRA2, TMEM184B, LMF2, AEBP1, ENTREP3, SCRN1, RCN3, ATN1, C6orf89, PCDHGB7, TGFB1, SNPH, TNS2, DLG4, ARFGAP1, P4HB,
CTD-2108O9.4, LZTS2, SCAMP3, SH3BP5L, ISL2, PKM, ZFAND3, DAP, LIMS2, LOXL1, SECTM1, RP4-640E24.1, ZDHHC8, C19orf81, NATD1, NPR2, KEAP1, ZYX, LAMC1, NFASC, RAB11FIP3, TRNP1, DNASE1L1, PINK1, MMP2,
NLGN2, GDF15, SGSH, TCIRG1, HM13, PLPPR2, FLNC, ADRA1D, GPAA1, RHBDF1, FKBP8, UOX, SLC38A7, ELK1, MGLL, FAM20C, COPE, RIC8A, CLIP3, SUPT5H, PNPLA2, REPIN1, PHF1, GDI1, RP11-736N17.9,
BSDC1, CAVIN3, BET1P1, MEGF8, PGAP6, CCDC188, TRAPPC1, WDTC1, TLN1, ARHGEF2, PLXND1, CD99, SHISA5, LASP1, RP11-215G15.4, TMEM119, ECE1, RP11-386B13.1, TCP11, TBX2, ZBTB47, GTF2F1, IRF2BP1, EPHX1, BAX

Transcription factor: HOXD12 (homeobox D12)
